# dUDP

Organism: Homo sapiens
Source: Harmonizome dataset MW Enzyme Metabolite Associations
Set type: metabolite
Association: protein-metabolite associations from low-throughput or high-throughput metabolomics studies
Measurement: association by data aggregation

A pyrimidine 2'-deoxyribonucleoside 5'-diphosphate that has formula C9H14N2O11P2. (Chemical Entities of Biological Interest Ontology, CHEBI_28850)

Genes (9):
NME6, RRM1, NME4, RRM2B, RRM2, NME2, NME1, DTYMK, NME1-NME2

Link: https://www.kegg.jp/entry/C01346
